focal seizures
Homo sapiens, Harmonizome dataset HPO Gene-Disease Associations

Seizures of which initial semiology indicates, or is consistent with, initial activation of only part of one cerebral hemisphere. (Human Phenotype Ontology, HP_0007359)

Link: http://compbio.charite.de/hpoweb/showterm?id=HP:0007359
Set type: phenotype
Association: gene-phenotype associations by mapping disease genes to disease phenotypes
Measurement: association by data aggregation

Genes (23):
- CHRNA4 (cholinergic receptor nicotinic alpha 4 subunit)
- CLN8 (CLN8 transmembrane ER and ERGIC protein)
- DYNC1H1 (dynein cytoplasmic 1 heavy chain 1)
- EPM2A (EPM2A glucan phosphatase, laforin)
- FIG4 (FIG4 phosphoinositide 5-phosphatase)
- GABRA1 (gamma-aminobutyric acid type A receptor subunit alpha1)
- GABRG2 (gamma-aminobutyric acid type A receptor subunit gamma2)
- KCNQ2 (potassium voltage-gated channel subfamily Q member 2)
- KCNQ3 (potassium voltage-gated channel subfamily Q member 3)
- KCNT1 (potassium sodium-activated channel subfamily T member 1)
- LGI1 (leucine rich glioma inactivated 1)
- NHLRC1 (NHL repeat containing E3 ubiquitin protein ligase 1)
- PCDH19 (protocadherin 19)
- PLCB1 (phospholipase C beta 1)
- PRRT2 (proline rich transmembrane protein 2)
- SCN1A (sodium voltage-gated channel alpha subunit 1)
- SCN2A (sodium voltage-gated channel alpha subunit 2)
- SCN9A (sodium voltage-gated channel alpha subunit 9)
- SRPX2 (sushi repeat containing protein X-linked 2)
- SYN1 (synapsin I)
- SZT2 (SZT2 subunit of KICSTOR complex)
- TBC1D24 (TBC1 domain family member 24)
- TSC1 (TSC complex subunit 1)
